GO term: zinc ion transmembrane transport
Species: Candida tropicalis MYA-3404
Database: Gene Ontology annotations
Description: A process in which a zinc II ion is transported from one side of a membrane to the other by means of some agent such as a transporter or pore.
Identifier: GO:0071577
Synonyms: zinc II ion transmembrane transport; zinc ion membrane transport; zinc transmembrane transport
Parent terms: is a zinc ion transport; is a monoatomic cation transmembrane transport
Child terms with annotated genes: zinc ion import across plasma membrane (1)
Aspect: biological process
Evidence codes: IEA electronic annotation

Genes annotated directly (3):
- ZRT2 (low-affinity Zn(2+) transporter): acts upstream of or within, IEA
- CTRG_01849 (uncharacterized protein): acts upstream of or within, IEA
- CTRG_01848 (uncharacterized protein): acts upstream of or within, IEA
